Organism: Mus musculus
Source: miEAA, NPInter mature

microRNAs (10):
- mmu-miR-10b-3p
- mmu-miR-509-3p
- mmu-miR-216a-5p
- mmu-miR-10a-3p
- mmu-miR-216b-5p
- mmu-miR-497a-5p
- mmu-miR-1953
- mmu-miR-1967
- mmu-miR-331-3p
- mmu-miR-880-3p

microRNA set: Rab11a
